# ZNF701 (zinc finger protein 701)

Organism: Homo sapiens
Source: ChEA3 tissue library, hematopoietic
Content: genes co-expressed with the factor in samples of this tissue

Co-expressed genes (300):
COX6CP14, MTMR8, ZNF93, DNAJC19P1, RP11-161H23.8, E2F2, PIN4P1, ATG7, BTN2A2, RPSAP36, RP11-124G5.2, RIPK1, HNRNPLP1, DCTD, RP11-1198D22.1, CYP4A22, IL15RA, FRG1FP, PLAA, STMN1, CH17-39B16.2, RP11-403N16.5, SQOR, COQ10B, DDB2,
RP11-293K19.1, SLC25A5P4, RP11-815I9.5, SRSF10, BARD1, CTD-2555K7.3, KIAA0319L, OR7E59P, LRP5L, GS1-124K5.8, FMR1, RGS9, RP11-5N19.3, TARDBPP1, RPL21P28, ABC13-47656900H15.1, EZH2P1, HELLS, OR8S1, BRD3OS, ENPP7P2, SNX24, GRM4, RP11-123C21.2, ACBD6,
RPL35AP22, RP11-124L9.1, TULP4, ELF5, THUMPD1, DHX8, MIER1, ADRA1A, CNOT9, CHRNB4, KCNAB1, SUCLG1, RP11-98J23.2, NTN5, RP11-423H2.1, MAGI2, CGA, ZNF98, PTBP2, SLC28A2, SNRNP200, EID2B, LEP, RP11-5A11.2, KCNV2,
C1orf87, TAF8, PLGLA, EIF4A3P1, RP11-324F21.1, AC008427.2, CHM, ARHGEF4, AMD1P4, PAPSS1, ARHGAP42P5, PIWIL3, PCBP2P3, AC073065.3, ERAL1, RP1-76C18.1, SYT16, ABCB5, CNGB1, CTC-394G3.2, RP11-1070B7.1, TRIM45, VN1R88P, ASB18, NUDT19,
AGBL2, YWHAEP3, ZCCHC4, CX3CL1, RP5-1059H15.1, AC005480.1, MTND4P30, MS4A10, NOTO, PDE4C, NDE1P2, MAS1, TRIP10, NICN1, SLC30A2, CNTNAP1, OR2A1, RP11-347C12.3, SLC5A5, GLB1L3, FANCI, TINCR, KCNK3, RP11-599J14.2, EEF1B2P3,
ZNF562, SMDT1, ZNF37BP, FAM186A, RP11-726G1.1, CCDC38, GRAMD2A, RP11-455G16.1, RP11-411B10.8, SV2C, NDUFS1, CLDN4, CRB3, PRKN, RP5-849H19.2, BCL9, RP5-892G5.2, RGS13, FAM153CP, CYP1A2, CTD-2521M24.13, ABCG5, GGT6, PTGES3P1, WWC3,
YWHAQP5, ARL17B, IL12A, AC097721.1, ZNF529, DNAH7, KIR3DX1, GINS4, ACBD7, MYH7B, GBP6, RP11-44F14.1, CTNNA2, ATP6V0D2, TBC1D26, PCDHA9, IGSF1, SYNJ2BP-COX16, RP11-119H12.1, MYO15A, ALG1L1P, AC092933.4, ADAM29, FER1L4, PCDHGB8P,
SLC9B1, REN, RP11-483G21.3, CCDC24, CCDC27, ADRB3, RPS6P16, ESR2, ALG6, ZNF19, ACOT2, RP11-701I24.1, RP11-124D2.7, RP11-492D6.3, TAS2R4, GALNT16, FRG1DP, OVOS2P, SLC29A4, CIBAR1P2, ZNF750, BOC, AC013474.4, RP1-296G17.3, ZFP42,
TIPE1, RP11-307A17.2, HNRNPH1, AC005176.2, ZNF626, FANCD2, MOGAT3, SCIN, RP11-9J18.1, RPS3AP26, TTC16, CREG2, SCRG1, SMIM8, ONECUT3, FBXW10, NOP58, AP3M1, AKR1B10P2, FUT2BP, DRC3, NPTXR, MCM6, RP1-34L19.1, KATNIP,
FAM135B, CYB5A, IYD, LCTL, PRORSD1P, EEF1GP8, FBXO24, TBCCD1, AC009237.8, RP5-859M6.1, IARS1, NLRP8, RP11-382D8.5, B4GALT4, ZNF197, RP11-484L7.2, OR6R2P, DDX25, PER2, PLAGL1, ZNF382, RP11-1072C15.1, PNMA8A, RPL13AP25, ALPP,
PSMD10P2, MFF, SANBR, FTLP6, TMEM191C, PTMAP5, CNPY4, KLK11, CA5A, DYNLT3, TLCD2, RPL7AP4, NPHS1, SSTR2, NDUFAF6, C20orf144, ZNF850, RPS7P11, ANKRD45, DUOX1, PPP3CA, APOC1P1, TSGA13, PCDHB1, RP11-69L16.5,
RP11-708L7.7, ZNF793, MOBP, HCAR1, NOL8, TCF23, CEP76, WDR76, MIEF2, EXOSC7, RPSAP2, SULT2A1, ACKR2, TM4SF19, CBFA2T2, KCTD19, RPS3AP5, PLA2G4C, EXOC3L4, CDH18, RP3-370M22.8, EFCAB14P1, LRRC36, RP11-597K23.1, FRG1EP
